Organism: Homo sapiens
Source: miEAA, NPInter mature

microRNAs (30):
hsa-miR-106b-3p, hsa-miR-1252-5p, hsa-miR-130b-3p, hsa-miR-1912-3p, hsa-miR-216b-5p, hsa-miR-32-3p, hsa-miR-378a-3p, hsa-miR-378b, hsa-miR-378c, hsa-miR-422a, hsa-miR-4271, hsa-miR-4327, hsa-miR-489-3p, hsa-miR-514b-3p, hsa-miR-518d-3p, hsa-miR-518e-3p, hsa-miR-518f-3p, hsa-miR-519a-3p, hsa-miR-519b-3p, hsa-miR-519c-3p, hsa-miR-520c-3p, hsa-miR-522-3p, hsa-miR-523-3p, hsa-miR-526a-5p, hsa-miR-586,
hsa-miR-600, hsa-miR-615-3p, hsa-miR-616-3p, hsa-miR-625-3p, hsa-miR-888-3p

microRNA set: DCTPP1
